# PMC3234335__F1

Organism: Homo sapiens
Source: Harmonizome dataset PFOCR Pathway Figure Associations 2023
Set type: pathway

Hereditary Hemochromatosis and Transferrin Receptor 2 (Pathway Figure Optical Character Recognition, )

Genes (11):
- HAMP (hepcidin antimicrobial peptide)
- IL6R (interleukin 6 receptor)
- TF (transferrin)
- BMP6 (bone morphogenetic protein 6)
- SMAD5 (SMAD family member 5)
- HFE (homeostatic iron regulator)
- TFR2 (transferrin receptor 2)
- SMAD1 (SMAD family member 1)
- SMAD4 (SMAD family member 4)
- STAT3 (signal transducer and activator of transcription 3)
- IL6 (interleukin 6)

Study: PMC3234335
Link: https://pfocr.wikipathways.org/figures/PMC3234335__F1.html
